Organism: Rattus norvegicus
Source: Rat Genome Database disease ontology annotations
Evidence codes: ISO sequence orthology

Genes annotated directly (1):
- Nrcam (neuronal cell adhesion molecule): ISO from OMIM; ISO from ClinVar PMID:25741868

Disease: NEURODEVELOPMENTAL DISORDER WITH NEUROMUSCULAR AND SKELETAL ABNORMALITIES
This disease is an autosomal recessive disorder characterized by global developmental delay apparent from infancy or early childhood. The severity of the disorder is highly variable. Affected individuals show impaired intellectual development and motor delay associated with either severe hypotonia or hypertonia and spasticity. Most affected individuals have skeletal defects and dysmorphic facial features.
Identifier: DOID:9007937
Synonyms: NEDNMS
Parent terms: is a neuromuscular disease; is a Neurodevelopmental Disorders; is a Musculoskeletal Abnormalities
